symmetric cell division (GO:0098725)
Mus musculus, miEAA, GO Annotations indirect mature

microRNAs (1):
mmu-miR-26a-5p
